microRNA set: Nuclear receptors in lipid metabolism and toxicity
Species: Mus musculus
Database: miEAA, miRPathDB WikiPathways mature

microRNAs (8):
mmu-miR-1905, mmu-miR-27a-5p, mmu-miR-33-3p, mmu-miR-33-5p, mmu-miR-467b-5p, mmu-miR-467e-5p, mmu-miR-467h, mmu-miR-653-5p
